Organism: Homo sapiens
Source: miEAA, NPInter mature

microRNAs (79):
hsa-miR-1271-3p hsa-miR-1306-3p hsa-miR-130a-3p hsa-miR-133b hsa-miR-134-5p hsa-miR-135b-5p hsa-miR-142-3p hsa-miR-143-3p hsa-miR-151a-3p hsa-miR-154-3p hsa-miR-181b-3p hsa-miR-188-3p hsa-miR-199b-5p hsa-miR-200b-5p hsa-miR-202-3p hsa-miR-21-3p hsa-miR-217-5p hsa-miR-219a-5p hsa-miR-23a-3p hsa-miR-23b-3p hsa-miR-23c hsa-miR-25-3p hsa-miR-28-3p hsa-miR-299-3p hsa-miR-301a-3p
hsa-miR-301b-3p hsa-miR-3118 hsa-miR-3139 hsa-miR-3167 hsa-miR-320b hsa-miR-320c hsa-miR-320d hsa-miR-326 hsa-miR-329-3p hsa-miR-330-3p hsa-miR-33a-3p hsa-miR-33b-3p hsa-miR-340-5p hsa-miR-34c-5p hsa-miR-361-3p hsa-miR-362-5p hsa-miR-363-5p hsa-miR-367-3p hsa-miR-369-3p hsa-miR-374c-5p hsa-miR-376a-3p hsa-miR-376b-3p hsa-miR-378i hsa-miR-379-3p hsa-miR-384
hsa-miR-409-5p hsa-miR-424-5p hsa-miR-425-5p hsa-miR-4262 hsa-miR-429 hsa-miR-433-3p hsa-miR-4429 hsa-miR-449a hsa-miR-449b-3p hsa-miR-452-3p hsa-miR-4782-5p hsa-miR-485-3p hsa-miR-487a-3p hsa-miR-487b-3p hsa-miR-494-3p hsa-miR-500b-5p hsa-miR-532-3p hsa-miR-539-3p hsa-miR-551a hsa-miR-551b-5p hsa-miR-590-3p hsa-miR-655-3p hsa-miR-6835-3p hsa-miR-6866-3p hsa-miR-708-3p
hsa-miR-877-3p hsa-miR-92a-1-5p hsa-miR-92b-3p hsa-miR-96-5p

microRNA set: NONHSAG004063
